ZNF562 (zinc finger protein 562)
Homo sapiens, ChEA3, GTEx co-expression library

Content: the 300 genes whose expression follows the factor's most closely across GTEx samples

Co-expressed genes (300):
VPS4B, SAMD9, TMOD3, DSG3, CRYBG1, ZNF185, TTC22, PRDM1, PGM2, SMAGP, NIBAN2, DSC2, EPHA2, DSG1-AS1, MALL, TGM1, ANXA1, KLK13, ERO1A, RAET1L, VSIG10L, PAX9, A2ML1, EPGN, MUC21,
BMAL2, ZDHHC13, SACK1A, MPZL2, IL1RN, CRYBG2, GJB2, EHF, TRIM16, CAPN1, PPL, KRT13, GBP6, SLK, CAPN14, SPRR3, TMPRSS11E, TUBA1C, PRSS27, ZNF426, CPNE3, CSTA, TMEM40, SERPINB1, RAP2B,
S100A14, LINC01269, TXNDC17, DAPP1, CYSRT1, TMPRSS11F, FUT6, EMP1, GPR78, MAB21L4, KLK10, S100A16, PLEKHM1, RABGGTA, EPHA1, ARF6, TMPRSS11B, CDCP1, GNA15, TMPRSS11A, PPP4R1, FUT3, RCOR1, SERPINB13, SPRR1A,
RNF223, ZSWIM4, LPAR5, SERPINB2, ZNF561, FGFBP1, TDG, TXN, MEAK7, OTOP3, TACSTD2, PITX1, TMPRSS11BNL, KRT4, CLINT1, ACOX3, ZNF823, TTC9, TGM3, SPINK5, RAET1E, GRHL3, PRSS22, GID8, C6orf132,
TMPRSS11D, FAM135A, SLC7A1, ECM1, RAB10, EPIST, SPRR2A, ADH7, EVPLL, PADI1, UGT1A7, PTK6, CNFN, C1orf116, TMEM184A, BARX2, CIMAP2, CSTB, RAB25, NMU, PRRG4, TMPRSS4, TPRXL, RHCG, PHACTR4,
ATP11B, BCL10, TICAM1, SACK1H, CLCA2, ESPL1, LINC00958, DYNAP, MACROH2A1, CRNN, RIPK4, RELCH, S100A2, EPS8L1, SOWAHC, ENDOU, EDAR, TWF1, SCEL, TMPRSS11GP, PLD2, KRT78, LINC02178, FABP5, SLC25A43,
IL36A, CLCA3P, FAM110C, MAL2, DBNL, GSTP1, MAB21L3, LINC02323, SERPINB3, GDPD3, ZNF430, PTBP3, MAL, KLK12, FALEC, DCLRE1C, RNF222, TTLL12, SPTLC1, LYPD2, GRHL1, MREG, SPRR1B, GNAI3, PIGN,
LINC02487, N4BP3, SEMA4B, C15orf62, MTA2, AQP3, USH1G, SPRR2D, PROM2, TNFRSF10A, GIPC1, KRT16P3, SPINT1, S100A8, F11R, ITPKC, TCAF2, ZDHHC5, ARHGAP27, RAET1G, TBX6, USP6NL, PYM1, ABTB3, TVP23B,
KRT6A, SPINK7, S100A10, KCNK6, RNF169, LINC00330, PKN2, CRABP2, HES2, EVPL, RHOD, ARK2N, LAD1, CRCT1, ADGRF1, BICDL2, P2RY1, NLRX1, ZNF431, CSNK1A1, GRPEL2, ZBED4, RNF225, SFN, KCTD5,
DUSP11, FTLP10, TMEM79, RIOK3, ACTR3, LINC02538, MACC1, PPP2R2A, CDKN2B, GRN, SIRT7, NCCRP1, IQANK1, IVL, ZNF468, MAST4, ERI3, CSTF2, HOXA1, SULT2B1, ZNF860, SLC71A2, CCDC120, GRB7, LINC01873,
ESRP1, GOLPH3L, SH2D3A, AMZ2P1, CLCA4, LY6D, ESRP2, CYP4F29P, TRAF7, SPIN4, DGKA, AMMECR1, FBXW10B, RCC2, CLIC3, TMEM154, SDCBP2, TOP1, TCEA2, KATNBL1, LRATD2, TPRG1, MPZL3, SOX15, NFE2L2,
NHERF1, SP1, MFSD1, LYPD3, C19orf33, TICRR, SCYL2, ANKRD20A11P, STX19, ZNF121, TP53I3, SREK1IP1, YOD1, RIT1, VPS37B, GALNT1, TGFA, BDKRB2, RAB35, CTSF, DGUOK-AS1, ABHD17C, OXSR1, WASF2, WDR55
